GO term: double-strand break repair
Species: Homo sapiens
Database: Gene Ontology annotations
Description: The repair of double-strand breaks in DNA via homologous and nonhomologous mechanisms to reform a continuous DNA helix.
Identifier: GO:0006302
Parent terms: is a DNA repair
Child terms with annotated genes: double-strand break repair via homologous recombination (120); DNA double-strand break processing (19); double-strand break repair via nonhomologous end joining (51); double-strand break repair via single-strand annealing (6); mitochondrial double-strand break repair (1); double-strand break repair involved in meiotic recombination (12)
Aspect: biological process
Evidence codes: IBA biological aspect of ancestor; IDA direct assay; IEA electronic annotation; IGI genetic interaction; IMP mutant phenotype; ISS sequence or structural similarity; NAS non-traceable author statement; TAS traceable author statement

Genes annotated directly (64):
- ABRAXAS1 (abraxas 1, BRCA1 A complex subunit): involved in, IMP PMID:17525340; IMP PMID:17643121; IMP PMID:19261748
- ACTR5 (actin related protein 5): involved in, IMP PMID:19014934
- APLF (aprataxin and PNKP like factor): involved in, IMP PMID:17396150; IEA; IBA
- ATM (ATM serine/threonine kinase): involved in, IDA PMID:26240375; TAS; IBA
- ATR (ATR checkpoint kinase): involved in, IDA PMID:11390642; IBA
- BABAM1 (BRISC and BRCA1 A complex member 1): involved in, IMP PMID:19261746; IMP PMID:19261748; IMP PMID:19261749; IBA
- BABAM2 (BRISC and BRCA1 A complex member 2): involved in, IMP PMID:19261748; IBA
- BRCA1 (BRCA1 DNA repair associated): involved in, IMP PMID:17525340; IMP PMID:17643121; IMP PMID:19261748; IDA PMID:22186889; 2 more
- BRCA2 (BRCA2 DNA repair associated): involved in, IMP PMID:16845393
- BRCC3 (BRCA1/BRCA2-containing complex subunit 3): involved in, IMP PMID:17525341; IMP PMID:19261746; IMP PMID:19261748; IBA
- BRIP1 (BRCA1 interacting DNA helicase 1): involved in, NAS PMID:11301010
- CDCA5 (cell division cycle associated 5): involved in, IMP PMID:17349791; IBA
- CHEK2 (checkpoint kinase 2): involved in, IMP PMID:18317453; TAS
- CIB1 (calcium and integrin binding 1): involved in, TAS PMID:9372844
- CNOT12 (CCR4-NOT transcription complex subunit 12): involved in, IMP PMID:25749521; IBA
- CSNK2A1 (casein kinase 2 alpha 1): involved in, IDA PMID:22325354; IBA
- CSNK2A2 (casein kinase 2 alpha 2): involved in, IDA PMID:22325354
- DDX1 (DEAD-box helicase 1): involved in, IDA PMID:18710941
- DTX3L (deltex E3 ubiquitin ligase 3L): involved in, IMP PMID:23230272
- EME1 (essential meiotic structure-specific endonuclease 1): involved in, IDA PMID:18413719; IBA; IEA
- EME2 (essential meiotic structure-specific endonuclease subunit 2): involved in, IDA PMID:17289582; IBA; IEA
- EXD2 (exonuclease 3'-5' domain containing 2): involved in, IDA PMID:26807646
- EYA1 (EYA transcriptional coactivator and phosphatase 1): involved in, IMP PMID:19234442
- EYA3 (EYA transcriptional coactivator and phosphatase 3): involved in, IMP PMID:19234442; TAS
- FEN1 (flap structure-specific endonuclease 1): involved in, TAS PMID:8131753
- H2AX (H2A.X variant histone): involved in, NAS PMID:19234442
- HELLS (helicase, lymphoid specific): involved in, ISS; IEA
- HMGB1 (high mobility group box 1): involved in, ISS
- HPF1 (histone PARylation factor 1): involved in, IDA PMID:32028527; IBA
- INO80 (INO80 complex ATPase subunit): involved in, IMP PMID:20687897
- KAT5 (lysine acetyltransferase 5): involved in, IDA PMID:26438602; TAS
- LIG3 (DNA ligase 3): involved in, IDA PMID:19589734; IBA
- LIG4 (DNA ligase 4): involved in, IDA PMID:19589734; IDA PMID:9242410; ISS
- MAD2L2 (mitotic arrest deficient 2 like 2): involved in, IGI PMID:15988022
- MRE11 (MRE11 double strand break repair nuclease): involved in, TAS PMID:10612394; IDA PMID:14657032; IDA PMID:26240375; IEA
- MTA1 (metastasis associated 1): involved in, IMP PMID:19805145; IBA
- MUS81 (MUS81 structure-specific endonuclease subunit): involved in, IDA PMID:17289582; IDA PMID:18413719; IEA
- NBN (nibrin): involved in, IDA PMID:9590181; IEA
- NSD2 (nuclear receptor binding SET domain protein 2): involved in, TAS
- PARP1 (poly(ADP-ribose) polymerase 1): involved in, IMP PMID:23230272; IDA PMID:24906880; IDA PMID:27568560; IDA PMID:28190768; 1 more
- PARP3 (poly(ADP-ribose) polymerase family member 3): acts upstream of or within, IMP PMID:21211721; IDA PMID:21270334 | involved in, IBA
- PARP9 (poly(ADP-ribose) polymerase family member 9): involved in, IMP PMID:23230272
- PIAS4 (protein inhibitor of activated STAT 4): involved in, TAS
- PLK1 (polo like kinase 1): involved in, IDA PMID:22325354
- POLQ (DNA polymerase theta): involved in, IDA PMID:22135286
- PPP5C (protein phosphatase 5 catalytic subunit): involved in, TAS
- PRKDC (protein kinase, DNA-activated, catalytic subunit): involved in, IMP PMID:18710952; IBA
- RAD21 (RAD21 cohesin complex component): involved in, TAS PMID:8812457
- RAD50 (RAD50 double strand break repair protein): involved in, TAS PMID:10802669; IMP PMID:9590181; IEA; IBA
- RAD52 (RAD52 DNA repair protein): involved in, TAS PMID:7774919
- RNF168 (ring finger protein 168): involved in, IDA PMID:19203578; IDA PMID:19203579; IDA PMID:22980979; IEA; 1 more
- RNF8 (ring finger protein 8): involved in, IDA PMID:18001824; IDA PMID:18001825; IDA PMID:22980979; IEA; 1 more
- SETX (senataxin): involved in, IDA PMID:17562789
- SIRT6 (sirtuin 6): involved in, IDA PMID:21680843; IDA PMID:27568560
- TDP1 (tyrosyl-DNA phosphodiesterase 1): involved in, IDA PMID:12023295
- TDP2 (tyrosyl-DNA phosphodiesterase 2): involved in, IDA PMID:19794497; IMP PMID:21030584; IBA
- TENT4A (terminal nucleotidyltransferase 4A): involved in, NAS PMID:10066793
- TRIP13 (thyroid hormone receptor interactor 13): involved in, ISS
- UIMC1 (ubiquitin interaction motif containing 1): involved in, IMP PMID:17525340; IMP PMID:17525341; IMP PMID:17525342; IMP PMID:17643121; 3 more
- VCP (valosin containing protein): involved in, IDA PMID:10855792; IDA PMID:22120668
- WRN (WRN RecQ like helicase): involved in, IMP PMID:21639834
- XRCC1 (X-ray repair cross complementing 1): involved in, IDA PMID:19589734
- XRCC4 (X-ray repair cross complementing 4): involved in, IDA PMID:19589734; IDA PMID:9242410; IEA
- XRCC5 (X-ray repair cross complementing 5): involved in, IMP PMID:19581589; TAS PMID:8073286; IEA

Genes annotated directly: involved in, IEA (11):
- GGN (gametogenetin)
- NHEJ1 (non-homologous end joining factor 1)
- RAD51D (RAD51 paralog D)
- SMCHD1 (structural maintenance of chromosomes flexible hinge domain containing 1)
- XRCC3 (X-ray repair cross complementing 3)
- XRCC2 (X-ray repair cross complementing 2)
- ERCC1 (ERCC excision repair 1, endonuclease non-catalytic subunit)
- MEIOC (meiosis specific with coiled-coil domain)
- SMC5 (structural maintenance of chromosomes 5)
- RAD51C (RAD51 paralog C)
- RAD51B (RAD51 paralog B)

Genes annotated directly: involved in, IBA (9):
ACTR8, PARP2, CSNK2A3, RNF169, MPND, POLN, A8MVJ9, ZGRF1, REC8

Complexes and other annotated entities (2):
- MUS81-EME1 structure-specific endonuclease complex: involved in, IDA PMID:18413719
- MUS81-EME2 structure-specific endonuclease complex: involved in, IDA PMID:17289582

Further genes annotated to more specific terms (134):
ANKLE1, AP5S1, AP5Z1, ASTE1, ATP23, AUNIP, BLM, BRD9, BRME1, C14orf39, CDC45, CDC7, CHD4, CYREN, DCLRE1A, DCLRE1B, DCLRE1C, DMC1, DNA2, DNTT, EID3, EPC1, ERCC4, ERCC5, ERCC6,
ERCC6L2, ERCC8, FAN1, FANCB, FANCD2, FANCM, FBH1, FIGNL1, FIRRM, GEN1, GINS2, GINS4, HELQ, HMCES, HMGB2, HSF2BP, HTATSF1, HUS1, HUS1B, IFFO1, INIP, INTS3, KDM2A, KDM4D, LMNA,
MBTD1, MCM2, MCM3, MCM4, MCM5, MCM6, MCM7, MCM8, MCM9, MCMDC2, MEIOB, MMS22L, MORF4L1, NABP1, NABP2, NIPBL, NSMCE1, NSMCE2, NSMCE3, NSMCE4A, NUCKS1, PALB2, PAXX, PDS5B, PNKP,
POGZ, POLA1, POLB, POLL, POLM, PPP4C, PRDM9, PRPF19, PSMD14, RAD21L1, RAD51, RAD51AP1, RAD54B, RAD54L, RBBP8, RECQL, RECQL4, RECQL5, REV3L, RFWD3, RHNO1, RMI1, RMI2, RNF138, RPA1,
RPA2, RPA3, RPA4, SAMHD1, SEM1, SETMAR, SFPQ, SFR1, SLF1, SLF2, SLX1A, SLX4, SMARCAD1, SMARCAL1, SMC6, SPIDR, SPO11, SWI5, SWSAP1, TONSL, TOP3A, TOPBP1, TP53BP1, UBE2N, UBE2V2,
UHRF1, UVRAG, WDR48, XRCC6, YY1, ZBTB7A, ZFYVE26, ZMYND8, ZSWIM7
